GO term: protein tetramerization
Species: Mus musculus
Database: Gene Ontology annotations
Description: The formation of a protein tetramer, a macromolecular structure consisting of four noncovalently associated identical or nonidentical subunits.
Identifier: GO:0051262
Synonyms: protein tetramer assembly; protein tetramer biosynthesis; protein tetramer biosynthetic process; protein tetramer formation
Parent terms: is a protein complex oligomerization
Child terms with annotated genes: protein homotetramerization (91); protein heterotetramerization (16)
Aspect: biological process
Evidence codes: IDA direct assay; IEA electronic annotation; ISO sequence orthology; ISS sequence or structural similarity

Genes annotated directly (5):
- Col6a1 (collagen, type VI, alpha 1): acts upstream of or within, IDA PMID:23300779
- Homer1 (homer scaffolding protein 1): involved in, ISS; ISO
- Kcnc3 (potassium voltage gated channel, Shaw-related subfamily, member 3): involved in, ISS; ISO
- Mavs (mitochondrial antiviral signaling protein): acts upstream of or within, ISO PMID:31390091
- Pkd2l1 (polycystic kidney disease 2-like 1): involved in, IDA PMID:29567962; IEA

Genes annotated directly: involved in, ISO (5):
- App (amyloid beta precursor protein)
- Fkrp (fukutin related protein)
- Gria2 (glutamate receptor, ionotropic, AMPA2 (alpha 2))
- Pex5 (peroxisomal biogenesis factor 5)
- Snca (synuclein, alpha)

Genes annotated directly: involved in, ISS; IEA; ISO (4):
Pkd2, Oxa1l, Snupn, Kcnc1

Genes annotated directly: involved in, IEA; ISO (7):
- Cpsf6 (cleavage and polyadenylation specific factor 6)
- Cpsf7 (cleavage and polyadenylation specific factor 7)
- Cutc (cutC copper transporter)
- Kcnd3 (potassium voltage-gated channel, Shal-related family, member 3)
- Ms4a1 (membrane-spanning 4-domains, subfamily A, member 1)
- Nudt21 (nudix hydrolase 21)
- Shmt2 (serine hydroxymethyltransferase 2 (mitochondrial))

Genes annotated directly: involved in, IEA (9):
- Stk3 (serine/threonine kinase 3)
- Stk4 (serine/threonine kinase 4)
- Trp53 (transformation related protein 53)
- Trp63 (transformation related protein 63)
- Trp73 (transformation related protein 73)
- Trpm1 (transient receptor potential cation channel, subfamily M, member 1)
- Trpm3 (transient receptor potential cation channel, subfamily M, member 3)
- Trpm6 (transient receptor potential cation channel, subfamily M, member 6)
- Trpm7 (transient receptor potential cation channel, subfamily M, member 7)

Further genes annotated to more specific terms (96):
Aldh1a2, Pkd1, Gbp5, Gls, Defa16, Defa15, Trpm4, Defa14, Itpr1, Icam5, Acaca, Defa17, Palb2, Defa3, Farsa, Grin1, Kcnn4, Itpr3, Cryz, Aldoa, Cbr4, Gnmt, Defa24, Defa30, Usp16,
Mat1a, Mcoln1, Trpv5, Aldh1a3, B2m, Rrm2, Aqp2, Evl, Trpv1, Ssbp1, Appl2, Defa13, Trpm2, Defa34, Sod2, Acacb, Defa5, Tcra, Hsd17b8, Defa11, Vasp, Defa25, Cth, Golga2, Farsb,
Ryr3, Trpv6, Dnm1, Defa40, Defa28, Krt1, Ryr1, Trpa1, Tk1, Defa7, Defa8, Defa31, Upb1, Hsd17b10, Defa10, Samhd1, Defa27, Defa26, Crtc2, Grin2b, Cby1, Krt10, Sycp1, Kcnj2, Aqp5,
Kcnj12, Aqp4, Crtc1, Defa1, Defa23, Rrm1, Hcn1, Defa2, Defa9, Apip, Thg1l, Shmt1, Osbpl2, Tdo2, Aldh9a1, Me1, Gria3, Crtc3, Acot13, Hprt1, Kcnt1
